Disease: cervix disease
Species: Saccharomyces cerevisiae S288C
Database: Alliance of Genome Resources disease annotations
Description: An uterine disease that is located in the cervix.
Identifier: DOID:2253
Synonyms: cervix diseases; uterine cervical disease; uterine cervical diseases
Parent terms: is a uterine disease
Child terms with annotated genes: Uterine Cervical Neoplasms (39)
Evidence codes: IEA electronic annotation

Associated genes (12):
- CAK1 (cyclin-dependent protein kinase-activating kinase CAK1): implicated via orthology, IEA based on CDK4 (Hsa) | marker via orthology, IEA based on CDK4 (Hsa)
- CDC28 (cyclin-dependent serine/threonine-protein kinase CDC28): marker via orthology, IEA based on CDK2 (Hsa)
- DUN1 (serine/threonine protein kinase DUN1): marker via orthology, IEA based on CHEK2 (Hsa)
- EST2 (telomerase reverse transcriptase): marker via orthology, IEA based on TERT (Hsa)
- HDA1 (histone deacetylase HDA1): marker via orthology, IEA based on HDAC6 (Hsa)
- HNT2 (bis(5'-adenosyl)-triphosphatase): implicated via orthology, IEA based on FHIT (Hsa)
- MLH1 (mismatch repair ATPase MLH1): marker via orthology, IEA based on MLH1 (Hsa)
- MSH2 (mismatch repair ATPase MSH2): marker via orthology, IEA based on MSH2 (Hsa)
- PHB1 (prohibitin subunit PHB1): marker via orthology, IEA based on PHB1 (Hsa)
- RPD3 (histone deacetylase RPD3): marker via orthology, IEA based on HDAC1 (Hsa), HDAC2 (Hsa)
- TEP1 (putative phosphatidylinositol-3,4,5-trisphosphate 3-phosphatase): marker via orthology, IEA based on PTEN (Hsa)
- TOP2 (DNA topoisomerase 2): marker via orthology, IEA based on TOP2A (Hsa)

Further genes annotated to more specific terms (29):
- CDC25 (Ras family guanine nucleotide exchange factor CDC25)
- CLB1 (B-type cyclin CLB1)
- CLB2 (B-type cyclin CLB2)
- CLB3 (B-type cyclin CLB3)
- CLB4 (B-type cyclin CLB4)
- CLB5 (B-type cyclin CLB5)
- CLB6 (B-type cyclin CLB6)
- GTT2 (glutathione transferase GTT2)
- HSH49 (U2 snRNP complex subunit HSH49)
- HUL4 (putative E3 ubiquitin-protein ligase HUL4)
- MET12 (methylenetetrahydrofolate reductase (NAD(P)H) MET12)
- MET13 (methylenetetrahydrofolate reductase (NAD(P)H) MET13)
- MGT1 (methylated-DNA--protein-cysteine methyltransferase)
- MIH1 (putative tyrosine protein phosphatase MIH1)
- NAB3 (Nab3p)
- NPL3 (mRNA-binding protein NPL3)
- PCM1 (phosphoacetylglucosamine mutase PCM1)
- PTP1 (tyrosine protein phosphatase PTP1)
- RAS1 (Ras family GTPase RAS1)
- RAS2 (Ras family GTPase RAS2)
- SSA1 (Hsp70 family ATPase SSA1)
- SSA2 (Hsp70 family chaperone SSA2)
- SSA3 (Hsp70 family ATPase SSA3)
- SSA4 (Hsp70 family chaperone SSA4)
- STP22 (ubiquitin-binding ESCRT-I subunit protein STP22)
- TMA108 (Tma108p)
- TRE2 (putative zinc metalloprotease)
- VPS1 (dynamin-like GTPase VPS1)
- VPS70 (putative zinc metalloprotease)
